hereditary folate malabsorption pathway
Homo sapiens, Rat Genome Database Pathway Ontology annotations

An autosomal recessive condition likely due to alterations in folate transport and exhibiting the symptoms of folate deficiency.

Identifier: PW:0002236
Synonyms: hereditary folate malabsorption disease pathway
Parent terms: is a folic acid deficiency pathway; is a malabsorption syndrome pathway
Evidence codes: EXP inferred from experiment

Genes annotated directly: EXP from SMPDB (12):
MTHFD1 ALDH1L1 FTCD DHFR MTHFR GGH MTHFS MTHFD1L MTHFD2 SLC46A1 MTFMT FPGS
